Keap1-Nrf2[dual DLG and ETGE] PPI (KEAP1-Nrf2 DLG and ETGE)
Therapeutic Target Database, patented-recorded target

Gene: KEAP1-NFE2L2
Synonyms: Kelch-like protein 19-Nrf2[dual DLG and ETGE]; Kelch-like ECH-associated protein 1-Nrf2[dual DLG and ETGE]; KLHL19-Nrf2[dual DLG and ETGE]; KIAA0132-Nrf2[dual DLG and ETGE]; INrf2-Nrf2[dual DLG and ETGE]; Cytosolic inhibitor of Nrf2-Nrf2[dual DLG and ETGE]
Function: Retains NFE2L2/NRF2 and may also retain BPTF in the cytosol. Targets PGAM5 for ubiquitination and degradation by the proteasome. Acts as a substrate adapter protein for the E3 ubiquitin ligase complex formed by CUL3 and RBX1 and targets NFE2L2/NRF2 for ubiquitination and degradation by the proteasome, thus resulting in the suppression of its transcriptional activity and the repression of antioxidant response element-mediated detoxifying enzyme gene expression.

Drugs by highest clinical status
Patented: PMID28454500-Compound-57 (modulator); Naphthalene derivative 1 (modulator); PMID28454500-Compound-58 (modulator); PMID28454500-Compound-60 (modulator); PMID28454500-Compound-59 (modulator); 3-phenyl propanoic derivative 3 (modulator); 1,2,3,4-tetrahydroisoquinoline derivative 1 (modulator)
